Organism: Canis lupus familiaris
Source: Gene Ontology annotations
Aspect: biological process
Evidence codes: IEA electronic annotation

Genes annotated directly (1):
- FZD9 (frizzled class receptor 9): involved in, IEA

GO term: bone regeneration
The regrowth of bone following its loss or destruction.
Identifier: GO:1990523
Parent terms: is a tissue regeneration
